Organism: Homo sapiens
Source: ChEA3 tissue library, other lower GI
Content: genes co-expressed with the factor in samples of this tissue

Co-expressed genes (300):
CPE, SFRP2, KCNH2, RNF112, HTRA3, FZD8, PTGIS, FOXF1, NTN1, IGF2, FIBIN, SOD3, EMILIN1, MN1, NCS1, SLC29A1, GRIK5, COL13A1, FGFR1, NFIX, PABPC1L2B, TNN, SPEG, FMOD, COL8A2,
COL16A1, ITM2C, JPH2, POSTN, CAVIN1, ENTR1P2, GDNF, DMPK, SCN4B, CLEC2L, MMP23B, SMTN, MCAM, SKI, TBX15, PNMA1, PKD1P5, ANGPTL6, GPC3, IRAG1, MAB21L2, MROH5, DACT1, RTL3, KCNK3,
ATP2A3, GUCA1A, GRIN2D, FNDC1, ELN, MYBPC2, GNG8, RP1-66C13.4, PENK, TACR2, IGDCC4, IGSF9B, ASB2, TCF21, TRBV13, CTXN3, BCHE, CACNA1H, KISS1R, FHL1, SLITRK3, SORCS2, JCAD, TINAGL1, C1QL1,
FNBP1, PLAT, FZD7, MYL9, NACC2, TNRC18, RP11-261B23.1, ZNRF2P1, ADAMTS14, LTBP3, OSR1, TSPAN18, FOXO6, GPR142, HSPB7, ADGRA2, DNAJB5, H1-10, ITGB1P1, ANXA6, TNS1, PITX1, NEURL1B, LBX1, CYP26B1,
HSPB1P1, CH17-212P11.5, LAMB2, FOXF2, IGLON5, RCAN2, MTSS2, C1QTNF3, IRF2BPL, MSNP1, RAPGEF1, XXBAC-BPG116M5.17, SRF, HOXC6, CNN1, SIRPA, IGHV7-27, BOC, AOC3, PIEZO1, DPP3P1, MAP7D1, GLP2R, RP11-350D17.3, IGHV1OR15-4,
RP11-361C13.1, CFL1P4, ANKRD63, TRBV10-2, CHCHD3P1, TUBB8P6, ARHGEF40, COL6A2, C1QL2, DAB2IP, KANK2, KCNQ4, DGKZP1, NYAP1, IGKV1OR2-3, CXCL12, APLN, FOXP4, MLLT1, RP11-434H6.2, RAP1BP1, SRIP3, CIC, ACTN1, DAAM2,
AC005014.5, UQCRC2P1, HOXC8, ITPKB, LCN9, MDFI, COLEC12, TAGLN, ANKS1A, BAHCC1, AC009502.1, LBH, MMP23A, PGF, SYNPR, SNRPGP8, NUTM2F, GDF10, IL11RA, COL9A3, CTB-60B18.23, HSPG2, RPL7P3, CALY, TSPAN7,
LCE1C, MICALL1, CSRP1, DPT, NRP2, PLPPR3, SPNS2, RIN3, SSTR5, IGLV3-26, MAN2B1, ZNF733P, ITLN1, ZNF469, ALKBH5, ABL1, NOTCH1, SSXP10, GNAI2P1, TRAV18, AIM2, CMIP, GAS7, PKMP2, BARX1,
NECTIN1, PLEKHG4, APP, FLNC, MPP2, PCDHA14, TOM1L2, CCL1, COL2A1, IGHV1-17, C7, DPYSL3, PHF2, DCHS1, EFNB1, TTYH3, NGFR, THRA, EPB41L1, KHSRP, EEF1A1P15, NRARP, GIPC3, NTN3, MEGF8,
ASPN, DOCK6, CLIP2, TRAV21, PSD, SYNPO, PKD1, PBXIP1, PRR13P4, WASF4P, MFAP4, PGM5, NDST1, RP11-77P16.1, TRBV6-2, RP11-64B16.2, LIMS2, SCARF2, INSM1, AMH, PTP4A3, FLT1P1, RP11-481K9.4, PABPC1P10, ABR,
FRZB, POPDC2, SPRY4, VDAC1P10, LZTS2, RP11-451J24.1, ITGA7, RP11-76H14.5, FEV, ILRUN, AP000593.5, PI16, MXRA5, ADGRL1, GLT6D1, CILP2, ACTG2, RHOJ, CLIC1P1, CAP1P2, LA16C-3G11.7, ADAM19, DYNLL1P3, JAM3, HES4,
ADGRB2, LFNG, TMEM238, TEAD3, MSRB3, JADE2, SAR1AP1, DACT3, CPXM2, CHGA, ZFTA, PPP1R12B, NKX3-2, BTF3P9, PGAM1P2, RP11-438L7.3, PLIN4, MIB2, TRIM8, ZFAND3, KANK4, HDAC5, PTPRN2, CACNA1C, CYP46A4P

Transcription factor: EN1 (engrailed homeobox 1)
